Organism: Rattus norvegicus
Source: Gene Ontology annotations
Aspect: molecular function
Evidence codes: IBA biological aspect of ancestor; IDA direct assay; IEA electronic annotation; ISO sequence orthology; ISS sequence or structural similarity; TAS traceable author statement

Genes annotated directly (11):
- Atp2a3 (ATPase sarcoplasmic/endoplasmic reticulum Ca2+ transporting 3): enables, IDA PMID:9843705; IEA; ISS; IBA; 1 more
- Anxa5 (annexin A5): enables, IDA PMID:9299392
- Atp2a1 (ATPase sarcoplasmic/endoplasmic reticulum Ca2+ transporting 1): enables, IDA PMID:12222829; IDA PMID:12409282; IDA PMID:9843705; IDA PMID:9887021; 4 more
- Atp2c1 (ATPase secretory pathway Ca2+ transporting 1): enables, IDA PMID:15328051; IDA PMID:19527224; ISS; IBA; 1 more
- Atp2b4 (ATPase plasma membrane Ca2+ transporting 4): enables, IDA PMID:11779484; IEA; IBA; ISO
- Atp2b3 (ATPase plasma membrane Ca2+ transporting 3): enables, IEA; IBA
- Atp2b1 (ATPase plasma membrane Ca2+ transporting 1): enables, TAS; IEA; ISS; IBA
- Atp2a2 (ATPase sarcoplasmic/endoplasmic reticulum Ca2+ transporting 2): enables, IDA PMID:12409282; IDA PMID:21300842; IDA (occurs in sarcoplasmic reticulum membrane; part of regulation of cardiac muscle contraction by calcium ion signaling; occurs in sarcoplasmic reticulum membrane; part of relaxation of cardiac muscle; occurs in sarcoplasmic reticulum membrane) PMID:9851937; IEA; 2 more
- AABR07005775.1: enables, IEA
- Atp2c2 (ATPase secretory pathway Ca2+ transporting 2): enables, IEA; ISS; IBA; ISO
- Atp2b2 (ATPase plasma membrane Ca2+ transporting 2): enables, IDA PMID:2837461; TAS PMID:2837461; TAS; IEA; 3 more

Shown not to apply (1):
- Atp2c1 : enables, ISO

GO term: P-type calcium transporter activity
Enables the transfer of a solute or solutes from one side of a membrane to the other according to the reaction: ATP + H2O + Ca2+(in) = ADP + phosphate + Ca2+(out).
Identifier: GO:0005388
Synonyms: ATP-dependent calcium transmembrane transporter activity; calcium transmembrane transporter activity, phosphorylative mechanism; calcium transporting ATPase activity; calcium-transporting ATPase activity
Parent terms: is a calcium ion transmembrane transporter activity; is a P-type ion transporter activity; is a ATPase-coupled monoatomic cation transmembrane transporter activity
Child terms with annotated genes: P-type calcium transporter activity involved in regulation of cardiac muscle cell membrane potential (1); P-type calcium transporter activity involved in regulation of presynaptic cytosolic calcium ion concentration (1); P-type calcium transporter activity involved in regulation of postsynaptic cytosolic calcium ion concentration (1)
